abnormal chromatoid body morphology
Mus musculus, Mouse Genome Informatics, Mammalian Phenotype annotations of single-gene genotypes

any structural anomaly in the ribonucleoprotein complex found in the cytoplasm of male germ cells, composed of exceedingly thin filaments that are consolidated into a compact mass or into dense strands of varying thickness that branch to form an irregular network

Identifier: MP:0031620
Parent terms: is a abnormal male germ cell morphology; is a abnormal intracellular organelle morphology

Genes whose perturbation gives this phenotype (3):
- Piwil1 (piwi-like RNA-mediated gene silencing 1): Piwil1<tm1.2Embrp>/Piwil1<tm1.2Embrp> PMID:22121019; Piwil1<tm1.1Embrp>/Piwil1<tm1.2Embrp> PMID:22121019
- Tdrd1 (tudor domain containing 1): Tdrd1<tm1Chum>/Tdrd1<tm1Chum> PMID:17038506
- Fbxo24 (F-box protein 24): Fbxo24<em1Syu>/Fbxo24<em1Syu> PMID:38470475
